Organism: Xenopus tropicalis
Source: Gene Ontology annotations
Aspect: biological process
Evidence codes: IBA biological aspect of ancestor; IEA electronic annotation

Genes annotated directly: acts upstream of or within, IEA | involved in, IBA (6):
- gemin2 (gem nuclear organelle associated protein 2)
- clns1a (chloride channel, nucleotide-sensitive, 1A)
- snrpd1 (small nuclear ribonucleoprotein D1 polypeptide)
- gemin8 (gem nuclear organelle associated protein 8)
- gemin4 (gem nuclear organelle associated protein 4)
- snrpe (small nuclear ribonucleoprotein polypeptide E)

Genes annotated directly: acts upstream of or within, IEA (4):
prmt7, snrpc, snrpd3, snrpg

Genes annotated directly: involved in, IBA (8):
coil, ddx20, gemin5, gemin6, gemin7, lsm4, snrpd2, strap

Further genes annotated to more specific terms (3):
- aar2 (AAR2 splicing factor)
- prpf31 (pre-mRNA processing factor 31)
- prpf6 (pre-mRNA processing factor 6)

GO term: spliceosomal snRNP assembly
The aggregation, arrangement and bonding together of one or more snRNA and multiple protein components to form a ribonucleoprotein complex that is involved in formation of the spliceosome.
Identifier: GO:0000387
Parent terms: is a protein-RNA complex assembly; part of mRNA splicing, via spliceosome
Child terms with annotated genes: spliceosomal tri-snRNP complex assembly (3)
